Organism: Homo sapiens
Source: ChEA3 tissue library, colon
Content: genes co-expressed with the factor in samples of this tissue

Co-expressed genes (300):
FYB1 LAT2 PTPRC CD53 DOCK8 WIPF1 CD48 APBB1IP LCP1 EVI2B ARHGDIB IKZF1 RASSF5 ARHGAP25 ITGAL ARHGAP30 DOCK2 SASH3 VAV1 PRKCB WAS RIPOR2 SNX20 HCLS1 MOB3A
EVI2A THEMIS2 LAPTM5 P2RY8 PIK3CD PARVG FMNL1 CLEC7A BIN2 CYTH4 JAK3 AKNA HRH2 C16orf54 IL17RA HCK SLA MYO1G GPSM3 ARHGAP9 NCKAP1L CDC42SE1 PTPN6 PIK3R5 CERKL
IPCEF1 PLCB2 P2RY13 SP140 PSTPIP1 CD37 LYN ITGB2 BTK SEMA4D LILRB1 INPP5D FGR RCSD1 SELL SPI1 LSP1 CLEC2D SIRPB2 CORO1A DAPP1 ITGAX LRRK2 IGSF6 ACAP1
TRAF3IP3 FCMR FAM78A NCF2 GAB3 LILRA1 RGS19 IL21R LILRA6 SLAMF6 SIGLEC9 NCF1C LILRA2 NCF1B ALOX5 LILRB2 TLR6 LST1 NFAM1 NLRP1 CD40LG LRRC25 ARRB2 CD300A HVCN1
FGD2 FGD3 CLEC4A JAML ADCY7 CARD8 LILRB3 IL16 TMEM71 RAC2 ZNF671 TLR8 SIGLEC14 OSCAR PTAFR MYO1F VSIR DOK3 LAT CFP HLA-E GPR171 SIRPB1 ARHGEF6 RASGRP4
TRAT1 PRAM1 ST8SIA4 BTN3A1 IL2RB GIMAP4 ADAM8 FCGR3A ARMH1 GMFG CLEC2B FCRL3 GIMAP7 SIGLEC5 CSF2RB GPR65 STK10 LY86 TAGAP RASSF2 MX2 SELPLG EVL CYBB ARHGAP45
LILRA5 CLEC12B MNDA NOD2 RASAL3 PPM1M RASGRP2 POU2F2 ITGB7 TESPA1 CX3CR1 NCF1 TRAC PILRA TNFRSF1B RGS18 SSH2 GBP2 PREX1 CCR2 PLXNC1 TREML2 CR1 TRBV7-9 RNF166
S1PR4 CD6 FPR1 LIMD2 TBC1D10C CCR7 TYMP LCK TRBC2 FFAR2 MEFV BTLA ICAM3 FUT7 RGS14 CD300LB CD96 STAT5A CLEC12A UCP2 HLA-DOB KCNAB2 C11orf21 SEPTIN1 CSTA
NLRC4 CD180 HLA-C ADGRE3 APOBEC3A RHOG ARHGEF1 TLR2 ITGAM RUNX3 RIN3 PIK3AP1 TMC8 NLRC3 CXCR1 GPR18 GIMAP2 TRBV6-6 NCF4 CELF2 OAS2 GAPT DPEP2 IFI16 C19orf38
GLT1D1 PATL2 HLA-B CD300C NME8 LINGO3 FCRL1 LTB GBP5 ADGRE5 STX11 YPEL3 DOK2 CXCR2 MSL3 FCN1 TNFAIP8 ATG16L2 BTN3A3 CD28 TRAV14DV4 TSPAN32 THEMIS MAP4K1 TRAV8-1
HSH2D CD3D RP11-1094M14.8 LCP2 ADGRE1 IRF5 STAT2 DEF6 GRAP2 ADGRG3 IL10RA TRBC1 KLRK1 CREB5 IFNAR2 CPPED1 NFE2 CXorf65 FES TRAV21 SMAP2 HK3 TRBV4-1 GCA CD2
CLEC4D MRTFA RP11-564A8.8 RASGRP1 TRAV8-4 SLC12A6 FCGR1BP IRF1 PLEKHO2 ITK NTNG2 TASL SIPA1 ANKRD13D ARAP1 TRGC1 CCR1 SRGN EPSTI1 RHOH SLC46A2 TRDC TRAV12-1 TRAV12-2 FOLR3

Transcription factor: SP110 (SP110 nuclear body protein)
